# xiapmediated

Organism: Homo sapiens
Source: Harmonizome dataset GeneRIF Biological Term Annotations
Set type: biological term
Association: gene-biological term associations from literature-supported statements describing functions of genes
Measurement: association by literature curation

Genes (8):
- AFP (alpha fetoprotein)
- BAX (BCL2 associated X, apoptosis regulator)
- CASP9 (caspase 9)
- CYCS (cytochrome c, somatic)
- DIABLO (diablo IAP-binding mitochondrial protein)
- STRADB (STE20 related adaptor beta)
- TP53 (tumor protein p53)
- XIAP (X-linked inhibitor of apoptosis)
